ZFP64 (ZFP64 zinc finger protein)
Homo sapiens, DoRothEA, low-confidence levels D and E

Confidence scale: A (highest, curated) to E (lowest, predicted from motifs or co-expression)

Confidence E, positive mode of regulation (763):
PUDP SP1 STOML1 DHFR2 PIGU POFUT3 DCPS GPRASP3 AASS ZC3H4 ZFYVE1 PRRC1 SLF2 ATG7 PHAX TTC5 RAG1 RTN4R ADCK2 COPG2 ARID1A TMEM177 ATG5 ZNF618 MRPL18
VPS25 ICMT NDUFB3 TADA3 FKBP3 NMT2 DCTD KBTBD7 TBC1D9B BSCL2 CNPY4 KRT10-AS1 GM2A XKR8 BPNT1 TMEM106C SLCO4A1 TYSND1 THAP11 FAABTP PSEN2 ABHD10 ZMAT5 LRRC20 CCDC127
ANKRD50 TRMT61B TTI1 ATP23 FECH MTBP TRIM35 CCDC89 ZNF2 POLR3K MRPL11 AKIP1 FAM220A RCOR2 ACOT4 EXOC2 SCRN3 FAM161B NCAPD2 XPO7 ZNF816 GATB JKAMP HENMT1 PCNA
TMEM101 AP3M1 PIK3R4 PCYOX1 BORCS6 ELL2 SAMM50 ATXN7L3B CCDC97 AP1S1 FBXL19 GET3 TLR3 SLC35A5 LEO1 AMACR TDRKH TBC1D14 TBC1D13 GAL3ST4 STMP1 SUGP1 TTLL1 LY6G5B PTPA
ZNF391 RNF214 VPS50 EVA1C GFM2 RAB3GAP1 NBPF1 CBX1 KDM8 SAE1 UBE2L3 ALG12 CROT LYSMD1 ACOT13 IARS2 STRIP1 BTBD10 EFL1 DALRD3 COG4 SCML1 RAD51D CCDC90B MMACHC
RIC8A SMUG1 CKAP5 DCLRE1A NSD1 KNOP1 TSSK6 FZD2 PSME4 PPIC P3H4 ARL6IP5 C3orf18 KY CLSTN1 PNMA8A CANT1 BTD VTA1 NFYC HIBCH COMMD8 NUDCD3 CALM3 CDK5
CFAP184 NDRG3 GBA1 CETN3 IRAK3 RNASEH2A AACS UBTF DNAJC13 PARP1 FOCAD SPDYE3 PXMP4 CCDC134 SNRPD3 LLGL1 MAD1L1 TIMMDC1 SNRNP35 VCF2 RBM44 LSM2 DET1 C2orf81 RNASEL
RABEP2 VILL AARS1 ERMP1 GALM MRPS9 INTS7 MTNAP1 BCL9 AMOT C9orf85 MESD TAF5 PSMD10 CCDC51 DIS3L INIP QDPR DCTN5 DOLPP1 OSGEPL1 GPX8 LZIC DENR DOLK
GIN1 EPRS1 NEO1 EFCAB11 TFCP2 METAP1 PRUNE1 SRD5A3 HLTF FANCF PIGC LYSET GOLPH3L MT1M RITA1 ZNF488 GTF2E1 KIF13A SKP2 PDSS2 SIPA1L3 MRPS18B BCAR3 PEX12 HIRIP3
PPID RUVBL1 MRPS27 ZNF623 TTI2 BCL2L13 EXTL2 SNRPA1 NME6 SMIM3 ATF6B CD200R1 SAC3D1 LRRC61 EXOC7 GLCE ZSWIM9 SSX2IP EPB41L1 ARMH3 FOXRED2 IFIT1 DCPH1 METTL13 ZMYM3
HARBI1 UNG STPG1 BICRAL PPP5C FBXL14 NMT1 AFG1L SCFD2 RCC1L DSCC1 THAP8 PYGO2 CEP19 UBQLN2 DNAJC28 SNX18 EMC1 PNPLA4 TMEM242 TMEM254 ERVK3-1 AKR7A2 MIEF2 CCDC112
PPP1R3D SLC35B2 HDHD2 NFIX CUL2 ASXL2 RNF34 KHK P2RX7 MAGEF1 MBLAC2 CDK6 SNUPN ZNF184 TCF19 TMEM229B TIMM23B MAGED1 SLC29A3 C1GALT1C1 POLH TMEM69 CYB561A3 FDXACB1 IFIH1
ERI2 FIGNL1 TRIL EXD2 RMND1 CHMP7 USP18 ENY2 ARV1 CEP78 CDCA4 SUFU ZBTB12 MFSD11 CRNKL1 RNF26 SLC25A11 VANGL1 C21orf58 SSNA1 CHD1 TMEM25 RABIF MEAK7 MVK
SUMF2 CPLANE2 ZNF624 CSNK1G1 TMEM250 YIPF2 NIPSNAP1 SLC39A9 MTA3 ALG8 RNF20 DPAGT1 HSDL1 AP5S1 INTS2 SGO2 NTPCR ERCC4 AGA TFB1M CRISPLD2 TNPO3 ALAD SENP8 MED7
CCDC8 SRP68 LMAN2L SLC19A2 GALK2 VPS72 UNC119 MED20 DISP1 ZNF70 AREG NHLRC1 NABP2 MRPL49 APOBEC3F AGPS KDM4A TDRD7 OGFOD2 ATP13A3 FAM117A LARS2 IFT70B ZNF74 GTF2I
RPAP1 TMEM17 MRPL19 EARS2 FIG4 USP19 AGPAT1 AARS2 DUSP18 CEP41 WRAP53 HACD3 RCCD1 POLR3B EPHB3 LDAH TRERF1 ZNF341 UBE2L6 TMEM218 NAIF1 MRPL48 CEP43 ARSK SUMF1
RUFY1 BRI3BP TRIM32 FNTB DCAF7 IFIT2 MRPL45 ANKRD16 PIERCE2 GPR3 ZNF619 GPN1 RINL PGBD2 SMARCAL1 ZNF425 PUS7L MFAP1 PRR12 CBR1 TCTN3 TAB1 TRIM21 POLR2G KLHL7
XYLT2 ANKMY2 SAYSD1 PIGO TAOK3 CNOT10 ELP6 ZNF526 ALKBH8 CEP89 FITM2 VPS35 RARG INTS9 POP7 PIGM INCENP SLC7A2 GDPD1 CHST14 ATXN10 MRPL44 ZNF835 DUSP19 PSPH
EHHADH APOBEC3C MRM2 TBC1D8 DFFA QNG1 TMEM39B BLOC1S5 ERLIN2 ATPSCKMT FADD DPY30 TLR5 MPI SMG8 RBFA PIGV FAAP24 CACYBP IDH1 GLE1 NUP37 RPRD2 ARPC1A RTN3
NUP62 REXO4 METTL6 ZNF174 PAPSS1 TEX261 KEAP1 MTRES1 RSPH3 CCDC102A ITFG2 VAC14 KDM1B PIP4K2B SLC25A40 USP5 CKAP2 PPP2R5D PHC2 SEMA4F VPS35L NECAP2 ELP3 ZKSCAN4 TOR1A
ASB8 ATF7IP COA6 THNSL1 CTCF YARS2 SPR SLC67A2 LRRC45 RPA1 FARS2 GDPGP1 AASDH VIPAS39 SHLD1 SNRPC FAHD1 NBAS CFAP20 ZBTB14 COPS7A MVB12B UXS1 MRPL58 KAT14
FAM217B CYP39A1 SDHAF4 MRPL35 COG8 TEX264 WIPF2 KIF3C IL18R1 MED11 MAZ TMEM109 NYNRIN TRAM1L1 ABCC10 HVCN1 POP4 VPS33A PARG PREP ATG4C BRD3OS PHB1 GNPDA1 CSNK2A1
RALA ZNF860 RBL1 PDCD6IP RAB8A VPS52 PARS2 CCDC121 KCTD1 ISCA2 CTR9 TM7SF3 COG6 ZFPL1 PTER CDPF1 NID2 NIF3L1 ANXA4 ARMCX6 ZNF319 THAP1 TCEANC2 FERMT1 SKA2
NAPEPLD VPS37D SLX4 LYRM7 ALDH3A2 NMI SMC2 ELP4 ZNF786 PHAF1 PHF14 BRF2 DYNC2I2 TOR1B PRIM1 PECR CASK RCBTB2 ACAD10 DTYMK ERP29 NTHL1 DCTPP1 TRMT2B BRCC3
HGH1 SRD5A1 CX3CR1 TMEM223 CINP PRDX4 UBL4A STT3A CRAMP1 ATL1 ORC5 SLC46A1 CCDC142 DNAAF5 SNX12 CHID1 PJA1 MPPE1 MRPS11 BAZ1B RPA3 FAM50B PRXL2B TMEM187 CCDC34
PATZ1 MTERF1 TTC9C PDZD11 OTUB2 PIP4K2C AJUBA ALG1 ZNF668 DCK TMEM79 CDKN2A HEATR6 MANEAL TSPYL2 PAFAH2 SUCLA2 GINS3 MAGEE1 CPSF4 MEGF8 NMNAT1 THTPA RBM4B TMEM14A
PARP4 PDCL ERCC2 ARID5A HPF1 ZSWIM3 UTP25 UBE4B TARS2 PSRC1 TMEM185A RWDD2B DTWD2 RETREG2 TRUB1 ZW10 TPGS2 TRMT1L THAP10 EHMT2 MKKS CPPED1 TBC1D31 ALKBH4 DCTN1
COMMD9 TFDP1 BRCA1 PDE6D SMIM30 PANK1 HECTD3 COIL PRMT2 RFC5 FUT8 CMBL EXOC4 B4GAT1 MRPL1 EHD1 NEK11 RNF187 VPS26B GEMIN6 COX10 DROSHA BLMH ZBTB22 HFE
TRIM68 NIPAL3 PRMT6 BTRC TP53 CENPBD1P NVL CNNM2 DNMT3A IKBKE SALL2 KIFAP3 MRPL32 LRRC8D MSH2 UMPS NDN GLOD4 LARP4 AGGF1 CHRNB1 LDLRAP1 NELFCD HSPA1L CHTF8
TIRAP NOP58 SIRT4 CPOX MRPS33 DCLRE1B RNF167 SMARCB1 THEM6 PRIM2 PGBD4 SORD TMEM203 TBC1D5 DHFR ASH2L TMEM186 SDHAF3 CASP6 TONSL TAF6 TRAPPC1 ZNF407 PTCD2 NLRX1
ABCB8 ARMC7 ERAL1 ACBD5 METTL25 ECHS1 FUNDC1 KLHL12 CDC23 BTG3 NSL1 RPUSD3 ZNF213
